Organism: Homo sapiens
Source: Enrichr library BioPlex 2017
Set type: proteins that physically interact with the named protein or belong to its complex
Resource: http://bioplex.hms.harvard.edu/

Genes (50):
BCHE, CNBP, DCAF4, DGCR8, E4F1, ELAVL2, FGF8, GAR1, GPATCH4, H1-4, H1-6, H2AX, JMJD6, KNOP1, MACROH2A2, MAK16, NAF1, NOL12, NOP10, NOP53, PDGFB, PPAN, PRR11, PUM3, RBM34,
RBM4, RPL14, RPL18, RPL18A, RPL28, RPL30, RPL37A, RPL7, RPS8, RPSA, RRP8, RRS1, RUVBL1, RUVBL2, SHQ1, SNRNP70, STAU1, U2AF2, WDR46, ZBTB48, ZC3H3, ZC3HAV1, ZCRB1, ZNF2, ZNF71

Gene list: DKC1
